familial hyperinsulinemic hypoglycemia 2
Danio rerio, Alliance of Genome Resources disease annotations

A hyperinsulinemic hypoglycemia characterized by autosomal recessive inheritance of severe hyperinsulinemic hypoglycemia that is resistant to diazoxide treatment that has material basis in mutation in the KCNJ11 gene on chromosome 11p15.1.

Identifier: DOID:0070218
Synonyms: autosomal recessive hyperinsulinemic hypoglycemia due to Kir6.2 deficiency; HHF2
Parent terms: is a autosomal dominant disease; is a autosomal recessive disease; is a hyperinsulinemic hypoglycemia
Evidence codes: IEA electronic annotation

Associated genes (1):
- kcnj11 (potassium inwardly rectifying channel subfamily J member 11): implicated via orthology, IEA based on KCNJ11 (Hsa)
